# abnormality of long bone morphology

Organism: Homo sapiens
Source: Harmonizome dataset HPO Gene-Disease Associations
Set type: phenotype
Association: gene-phenotype associations by mapping disease genes to disease phenotypes
Measurement: association by data aggregation

An abnormality of size or shape of the long bones. (Human Phenotype Ontology, HP_0011314)

Genes (360):
ABCC9, ACAN, ACP5, ACSL4, ACVR1, ADA, ADAMTS10, ADAMTSL2, AGPS, ALPL, AMER1, AMMECR1, ANKH, ANO5, ANTXR1, ANTXR2, ARID1B, ARSB, ARSL, ATP7A, ATR, ATRIP, ATRX, B2M, B3GALT6,
B3GAT3, B3GLCT, B9D1, B9D2, BAZ1B, BCOR, BCR, BMP2, BMPR1B, BPNT2, BRAF, C12orf57, CA2, CANT1, CASR, CBS, CC2D2A, CCDC8, CCN6, CDC6, CDKN1C, CDT1, CEP152, CEP164, CEP290,
CHD7, CHST3, CHSY1, CLCN5, CLCN7, CLIP2, COL10A1, COL11A1, COL11A2, COL1A1, COL1A2, COL2A1, COL9A1, COL9A2, COL9A3, COMP, CPAP, CREBBP, CRKL, CRTAP, CTC1, CTNS, CTSK, CUL7, CYP19A1,
CYP27B1, CYP2R1, DCHS1, DCLRE1C, DDR2, DHCR7, DHODH, DOK7, DYM, DYNC2H1, DYNC2I1, DYNC2I2, EBP, EFNB1, EHHADH, EIF2AK3, EIF4A3, ELN, EP300, ERCC1, ERCC6, ERCC8, ESCO2, EVC, EVC2,
EXT1, EXT2, EZH2, FAM111A, FAM20C, FAT4, FBN1, FGF10, FGF9, FGFR1, FGFR2, FGFR3, FKBP10, FLNA, FLNB, G6PC3, GALNS, GDF5, GGCX, GHR, GJA1, GLB1, GLE1, GLI3, GNAS,
GNPAT, GNPTAB, GNPTG, GORAB, GPC3, GPC6, GPX4, GSC, GTF2I, GTF2IRD1, GUSB, HBB, HDAC4, HDAC6, HOXA11, HOXA13, HOXD13, HPGD, HSPG2, HYLS1, IDH1, IDH2, IDUA, IFT122, IFT140,
IFT172, IFT43, IFT80, IHH, IL2RG, IL7R, INPPL1, INVS, IQCB1, JAG1, KCNE5, KCNJ2, KCNJ8, KIF1A, KIF22, KIF7, KRAS, LBR, LEMD3, LIFR, LIG4, LIMK1, LMBR1, LMNA, LMX1B,
LPIN2, LRP4, LRP5, MAFB, MAN2B1, MAP2K1, MAP2K2, MAPK1, MATN3, MED12, MEGF8, MGAT2, MGP, MKS1, MMP13, MMP14, MMP2, MMP9, MPST, MTAP, NEK1, NEK8, NEU1, NF1, NFIX,
NIPBL, NKX3-2, NOG, NOTCH2, NOTCH3, NPHP1, NPHP3, NPHP4, NPR2, NR5A1, NSD1, NSDHL, OBSL1, OCRL, OFD1, ORC1, ORC4, ORC6, P3H1, PAPSS2, PCNT, PCYT1A, PDE4D, PDGFRB, PEPD,
PEX1, PEX10, PEX11B, PEX12, PEX13, PEX14, PEX16, PEX19, PEX2, PEX26, PEX3, PEX5, PEX6, PEX7, PHEX, PHYH, PIGL, PIGT, PIK3R1, PITX1, PLEKHM1, PLOD2, PLOD3, POC1A, POR,
PORCN, PRDM5, PRKAR1A, PTDSS1, PTH1R, PTHLH, PTPN11, PYCR1, RAB23, RAB33B, RAB3GAP2, RAD51C, RAG1, RAG2, RAPSN, RBBP8, RBM10, RBM8A, RBPJ, RECQL4, RET, RETREG1, RFC2, RMRP, RNU4ATAC,
ROR2, RPGRIP1, RPGRIP1L, RPL26, RPS19, RPS6KA3, RUNX2, SALL1, SALL4, SBDS, SCARF2, SCN9A, SDCCAG8, SEMA3E, SERPINH1, SETBP1, SF3B4, SH3PXD2B, SHH, SHOX, SIL1, SKI, SLC17A5, SLC26A2, SLC29A3,
SLC34A3, SLC35D1, SLC39A13, SLCO2A1, SLCO5A1, SLX4, SMAD4, SMARCA2, SMARCAL1, SMOC1, SNIP1, SNX10, SOST, SOX9, SQSTM1, SRCAP, SULF1, SUMF1, TBCE, TBL2, TBX2, TBX3, TBX4, TBX5, TBXAS1,
TCIRG1, TCTN2, TCTN3, TFAP2A, TGFB1, THRB, TMEM165, TMEM216, TMEM231, TMEM67, TNFRSF11A, TNFRSF11B, TNFSF11, TRAPPC2, TREM2, TRIP11, TRPS1, TRPV4, TTC21B, TYROBP, USP9X, VDR, VPS13B, WDPCP, WDR19,
WDR35, WNK1, WNT5A, WNT7A, XYLT1, ZBTB16, ZBTB20, ZIC3, ZMPSTE24, ZNF469

Link: http://compbio.charite.de/hpoweb/showterm?id=HP:0011314
